Organism: Mus musculus
Source: miEAA, SM2miR mature

microRNAs (5):
mmu-let-7d-5p, mmu-miR-146a-5p, mmu-miR-21a-5p, mmu-miR-26a-5p, mmu-miR-26b-5p

microRNA set: Sevoflurane
